GO term: L-dopa decarboxylase activator activity
Species: Homo sapiens
Database: Gene Ontology annotations
Description: Interacts with and increases L-dopa decarboxylase activity.
Identifier: GO:0036478
Synonyms: DDC activator activity
Parent terms: is a enzyme activator activity
Aspect: molecular function
Evidence codes: IDA direct assay

Genes annotated directly (1):
- PARK7 (Parkinsonism associated deglycase): enables, IDA (has input DDC; part of positive regulation of dopamine biosynthetic process) PMID:19703902
